Organism: Homo sapiens
Source: Alliance of Genome Resources disease annotations
Evidence codes: IAGP association of genotype and phenotype; IEA electronic annotation

Associated genes (1):
- HGSNAT (heparan-alpha-glucosaminide N-acetyltransferase): implicated, IAGP | implicated via orthology, IEA based on Hgsnat (Dme), Hgsnat (Mmu)

Disease: mucopolysaccharidosis type IIIC
A mucopolysaccharidosis III that has material basis in homozygous or compound heterozygous mutation in the HGSNAT gene on chromosome 8p11.2-p11.1.
Identifier: DOID:0111393
Synonyms: Acetyl-CoA alpha-glucosaminide acetyltransferase deficiency; heparan-alpha-glucosaminide N-acetyltransferase deficiency; HGSNAT deficiency; MPS 3 C; MPS3C; MPS III C
Parent terms: is a autosomal recessive disease; is a mucopolysaccharidosis III
